creatine transmembrane transport
Canis lupus familiaris, Gene Ontology annotations

The directed movement of creatine across a membrane.

Identifier: GO:0015881
Parent terms: is a monocarboxylic acid transport; is a modified amino acid transport; is a carboxylic acid transmembrane transport
Aspect: biological process
Evidence codes: IEA electronic annotation

Genes annotated directly (3):
- SLC16A12 (solute carrier family 16 member 12): involved in, IEA
- SLC16A9 (solute carrier family 16 member 9): involved in, IEA
- SLC6A8 (solute carrier family 6 member 8): involved in, IEA
